chemokine mediated signaling pathway
Rattus norvegicus, Rat Genome Database Pathway Ontology annotations

Chemokine-initiated pathways play important roles in innate and adaptive immunity. They are also involved in development and tissue maintenance. The presence and localization of four cysteines is important for structural folding and is also the basis for chemokine classification. The spacing between the first two cysteine residues divides the family members into four groups. Most mammalian chemokines belong to the CC and CXC families. Chemokines signal via G-protein-coupled receptors to engage distinct G-protein signaling and downstream cascades.

Identifier: PW:0000829
Parent terms: is a cytokine and chemokine mediated signaling pathway; is a signaling pathway pertinent to immunity
Evidence codes: IEA electronic annotation

Genes annotated directly: IEA from KEGG (170):
Adcy1, Adcy2, Adcy3, Adcy4, Adcy5, Adcy6, Adcy7, Adcy8, Adcy9, Akt1, Akt2, Akt3, Arrb1, Arrb2, Bcar1, Braf, Ccl1, Ccl11, Ccl12, Ccl17, Ccl19, Ccl2, Ccl20, Ccl22, Ccl24,
Ccl25, Ccl26, Ccl27, Ccl28, Ccl3, Ccl4, Ccl5, Ccl6, Ccl7, Ccl9, Ccr1, Ccr10, Ccr1l1, Ccr2, Ccr3, Ccr4, Ccr5, Ccr6, Ccr7, Ccr8, Ccr9, Cdc42, Chuk, Crk, Crkl,
Csk, Cx3cl1, Cx3cr1, Cxcl1, Cxcl10, Cxcl11, Cxcl12, Cxcl13, Cxcl14, Cxcl16, Cxcl2, Cxcl9, Cxcr3, Cxcr4, Cxcr5, Cxcr6, Dock2, Elmo1, Fgr, Foxo3, Gnai1, Gnai2, Gnai3, Gnb1, Gnb2,
Gnb3, Gnb4, Gnb5, Gng10, Gng11, Gng12, Gng13, Gng2, Gng3, Gng4, Gng5, Gng7, Gng8, Gngt1, Gngt2, Grb2, Grk1, Grk2, Grk3, Grk4, Grk5, Grk6, Gsk3a, Gsk3b, Hck,
Hras, Ikbkb, Ikbkg, Itk, Jak2, Jak3, Kras, Lyn, Map2k1, Mapk1, Mapk3, Ncf1, Nfkb1, Nfkbia, Nfkbib, Nras, Pak1, Pard3, Pf4, Pik3ca, Pik3cb, Pik3cd, Pik3r1, Pik3r2, Pik3r3,
Pik3r5, Plcb1, Plcb2, Plcb3, Plcb4, Ppbp, Prex1, Prkaca, Prkacb, Prkcb, Prkcd, Prkcz, Prkx, Ptk2, Ptk2b, Pxn, Rac1, Rac2, Raf1, Rap1a, Rap1b, Rasgrp2, Rela, Rhoa, Rhoal1,
Rock1, Rock2, Shc1, Shc2, Shc3, Shc4, Sos1, Sos2, Stat1, Stat2, Stat3, Stat5b, Tiam1, Vav1, Vav2, Vav3, Was, Wasl, Xcl1, Xcr1
